# SKA complex

Organism: Canis lupus familiaris
Source: Gene Ontology annotations
Aspect: cellular component
Evidence codes: IEA electronic annotation

An outer kinetochore complex involved in the attachment of microtubule ends to the chromosomes during mitosis. In humans, it contains the subunits SKA1, SKA2 and SKA3.

Genes annotated directly (1):
- SKA3 (spindle and kinetochore associated complex subunit 3): part of, IEA

Identifier: GO:0170027
Synonyms: SKA1 complex
Parent terms: is a protein-containing complex; part of outer kinetochore
